Ventricular Fibrillation
Homo sapiens, Enrichr library GeDiPNet 2023

Set type: genes associated with a disease
Resource: http://gedipnet.bicnirrh.res.in/

Genes (48):
ABCC9, ACADVL, AKAP9, ALG10B, CACNA1C, CACNA1S, CACNA2D1, CACNB2, CALM1, CALM2, CLCNKB, DPP6, DSP, EPO, GABRA3, GPD1L, GYG1, HCN4, INS, KCND3, KCNE1, KCNE2, KCNE3, KCNE5, KCNH2,
KCNJ18, KCNJ2, KCNJ8, KCNQ1, MYBPC3, MYL3, NDUFB11, PKP2, PLAU, RANGRF, RYR2, SCN10A, SCN1B, SCN2B, SCN3B, SCN5A, SLC12A3, SLC4A3, SLMAP, SNTA1, TANGO2, TNNC1, TRPM4
